# thin splanchnic nerve

Organism: Mus musculus
Source: Mouse Genome Informatics, Mammalian Phenotype annotations of single-gene genotypes

slender appearance of the major nerves supplying sympathetic innervation to the abdomen, including the greater, lesser, and lowest (or smallest) splanchnic nerves that are formed by preganglionic fibers from the spinal cord, which pass through the paravertebral ganglia and then to the celiac ganglia and plexuses, and the lumbar splanchnic nerves carry fibers which pass through the lumbar paravertebral ganglia to the mesenteric and hypogastric ganglia

Genes whose perturbation gives this phenotype (1):
- Polb (polymerase (DNA directed), beta): Polb<tm1a(KOMP)Wtsi>/Polb<tm1a(KOMP)Wtsi>

Identifier: MP:0013829
Parent terms: is a abnormal splanchnic nerve morphology
